negative regulation of syncytium formation by plasma membrane fusion (GO:0034242)
Homo sapiens, miEAA, GO Annotations mature

microRNAs (1):
hsa-miR-515-5p
